defense response to protozoan
Canis lupus familiaris, Gene Ontology annotations

Reactions triggered in response to the presence of a protozoan that act to protect the cell or organism.

Identifier: GO:0042832
Synonyms: defence response to pathogenic protozoa; defence response to protozoa; defence response to protozoon; defense response to pathogenic protozoa; defense response to protozoa; defense response to protozoon
Parent terms: is a response to protozoan; is a defense response to other organism
Aspect: biological process
Evidence codes: IEA electronic annotation

Genes annotated directly (3):
- NKG7 (natural killer cell granule protein 7): involved in, IEA
- BATF (basic leucine zipper ATF-like transcription factor): involved in, IEA
- GBP1 (guanylate binding protein 1): involved in, IEA
